GO term: pyruvate kinase activity
Species: Pseudomonas aeruginosa PAO1
Database: Gene Ontology annotations
Description: Catalysis of the reaction: ADP + H+ + phosphoenolpyruvate = ATP + pyruvate.
Identifier: GO:0004743
Parent terms: is a phosphotransferase activity, alcohol group as acceptor
Aspect: molecular function
Evidence codes: IBA biological aspect of ancestor; IEA electronic annotation; ISS sequence or structural similarity

Genes annotated directly (2):
- pykF (pyruvate kinase): enables, IEA; IBA; ISS PMID:7559366
- pykA (pyruvate kinase): enables, IEA; IBA
